Relations of Homo sapiens NPEPPS in MSigDB transcription factor motif sets, through Pathway Commons

NPEPPS has its expression controlled by IRF1; JUN; LEF1; LMO2; MAFG; MAZ; MEIS1; MYOD1; NR3C1; PITX2; RXRB; SP1; SREBF1; TCF3; ZEB1.